Compound: WAY-337536
Species: Homo sapiens
Database: Probes & Drugs

Targets (6):
- FFP: biochemical pActivity 4.25
- MEN1 (menin 1): biochemical pActivity 4.4
- SKA: biochemical pActivity 5.3
- AMPC: biochemical pActivity 4.05
- KMT2A (lysine methyltransferase 2A): biochemical pActivity 4.4
- HTT (huntingtin): biochemical pActivity 5.6
